cerebrooculofacioskeletal syndrome 3
Homo sapiens, Alliance of Genome Resources disease annotations

A cerebrooculofacioskeletal syndrome that has material basis in homozygous mutation in the ERCC5 gene on chromosome 13q33.

Identifier: DOID:0080913
Synonyms: COFS3
Parent terms: is a cerebrooculofacioskeletal syndrome
Evidence codes: IAGP association of genotype and phenotype

Associated genes (1):
- ERCC5 (ERCC excision repair 5, endonuclease): implicated, IAGP
